vasculature of ductus deferens
Mus musculus, Alliance of Genome Resources curated wild-type expression

Identifier: EMAPA:30793
Parent terms: part of ductus deferens
Aspect: anatomical structure

Genes expressed here (7):
- Dnmt1 (DNA methyltransferase 1): (TS25, RNA in situ)
- Eaf2 (ELL associated factor 2): (TS25, RNA in situ)
- Ets1 (Ets proto-oncogene 1, transcription factor): (TS25, RNA in situ)
- Itga6 (integrin alpha 6): (TS25, RNA in situ)
- Kdm1a (lysine (K)-specific demethylase 1A): (TS26, RNA in situ)
- Myh11 (myosin, heavy polypeptide 11, smooth muscle): (TS28, RNA in situ)
- Rac1 (Rac family small GTPase 1): (TS25, RNA in situ)
